GO term: septin ring
Species: Macaca mulatta
Database: Gene Ontology annotations
Description: A tight ring-shaped structure that forms in the division plane at the site of cytokinesis; composed of members of the conserved family of filament-forming proteins called septins as well as septin-associated proteins. This type of septin structure is observed at the bud neck of budding fungal cells, at the site of cell division in animal cells, at the junction between the mother cell and a pseudohyphal projection, and also within hyphae of filamentous fungi at sites where a septum will form.
Identifier: GO:0005940
Parent terms: is a septin cytoskeleton; part of cytoskeleton; part of cell cortex
Aspect: cellular component
Evidence codes: IBA biological aspect of ancestor; IEA electronic annotation

Genes annotated directly (1):
- SEPTIN6 (septin 6): located in, IEA

Genes annotated directly: is active in, IBA (10):
SEPTIN10, SEPTIN12, SEPTIN14, SEPTIN3, SEPTIN4, SEPTIN5, SEPTIN7, SEPTIN8, SEPTIN9, TBC1D10B
